Organism: Homo sapiens
Source: Harmonizome dataset PFOCR Pathway Figure Associations 2024
Set type: pathway
Association: protein-pathway associations extracted from figures in published literature
Measurement: association by literature curation

Genes (13):
STAT3, LCK, PTEN, JAK1, STAT1, MDM2, STAT5A, TES, LOX, CAV1, GSK3B, SRC, CAV3

Set: PMC2515553__F1
Ischemic Preconditioning And Myocardial Infarction: An Update and Perspective (Pathway Figure Optical Character Recognition, )
Study: PMC2515553
Link: https://pfocr.wikipathways.org/figures/PMC2515553__F1.html
